Set: Autosomal Dominant Hypocalcemia
Species: Homo sapiens
Database: Harmonizome dataset DisGeNET Gene-Disease Associations
Link: https://www.disgenet.org/browser/0/1/0/C4048195
Set type: disease
Association: gene-disease associations curated from genetic association studies
Measurement: genetic association by data aggregation from genome-wide association and other genetic association studies

Genes (28):
GNA11, ADH1B, ADRA1A, BSND, NPS, NR1I3, CXADR, LPAR2, ACKR3, ADRA2B, BGLAP, ADH1C, CLCNKB, PRKAR1A, ADH1A, PTH, EDNRA, SSTR4, SLC12A3, CXCR6, AP2S1, AMELX, SPG7, TRIM13, GPR42,
BRS3, ARR3, CASR
